negative regulation of eating behavior
Mus musculus, Gene Ontology annotations

Any process that stops, prevents or reduces the frequency, rate or extent of eating behavior.

Identifier: GO:1903999
Synonyms: down regulation of eating behavior; down regulation of eating behaviour; down-regulation of eating behavior; down-regulation of eating behaviour; downregulation of eating behavior; downregulation of eating behaviour
Parent terms: is a regulation of eating behavior; is a negative regulation of feeding behavior
Regulates: negatively regulates eating behavior
Aspect: biological process
Evidence codes: IDA direct assay; IEA electronic annotation; IMP mutant phenotype; ISO sequence orthology

Genes annotated directly (6):
- Crh (corticotropin releasing hormone): involved in, ISO; IEA
- Npy2r (neuropeptide Y receptor Y2): involved in, IMP PMID:12167864
- Nmu (neuromedin U): involved in, ISO; IEA
- Pyy (peptide YY): involved in, IDA PMID:12167864; ISO
- Ttc21b (tetratricopeptide repeat domain 21B): acts upstream of or within, IMP PMID:27482817
- Cartpt (CART prepropeptide): involved in, ISO; IEA

Genes annotated directly: involved in, ISO (8):
- Rspo1 (R-spondin 1)
- Npsr1 (neuropeptide S receptor 1)
- Cck (cholecystokinin)
- Lepr (leptin receptor)
- Pomc (pro-opiomelanocortin-alpha)
- Mc4r (melanocortin 4 receptor)
- Fto (FTO alpha-ketoglutarate dependent dioxygenase)
- Napepld (N-acyl phosphatidylethanolamine phospholipase D)
